combined oxidative phosphorylation deficiency 7
Rattus norvegicus, Rat Genome Database disease ontology annotations

A combined oxidative phosphorylation deficiency that has material basis in homozygous or compound heterozygous mutation in C12orf65 on chromosome 12q24.31.

Identifier: DOID:0111487
Synonyms: COMBINED OXIDATIVE PHOSPHORYLATION DEFECT TYPE 7; COXPD7; severe C12ORF65-related combined oxidative phosphorylation defect; severe C12ORF65-related COXPD
Parent terms: is a autosomal recessive disease; is a combined oxidative phosphorylation deficiency; is a mitochondrial encephalomyopathy
Evidence codes: ISO sequence orthology

Genes annotated directly (1):
- Mtrfr (mitochondrial translation release factor in rescue): ISO from OMIM; ISO from ClinVar PMID:20598281
